PDE7A (Homo sapiens): relations recorded in curated interaction databases

PDE7A interacts with AIP (BioGRID) [PMID 33961781]; DCAF8 (IntAct/BioGRID) [PMID 28514442]; LOX (BioGRID) [PMID 33961781]; PDF (BioGRID) [PMID 33961781]; PNMA6A (BioGRID) [PMID 33961781]; PRKACA (IntAct/BioGRID) [PMID 32707033, 33957083, 35271311]; PRKCA (BioGRID) [PMID 33961781]; PTH2R (BioGRID) [PMID 33961781]; SPECC1L (BioGRID) [PMID 33961781]; THBS3 (IntAct/BioGRID) [PMID 26186194, 28514442, 33961781]; TMOD1 (BioGRID) [PMID 33961781]; UBASH3A (IntAct) [PMID 35914814]; UBXN11 (IntAct/BioGRID) [PMID 26186194, 28514442, 33961781]; VPS13A (BioGRID) [PMID 26186194, 33961781]; YWHAB (BioGRID) [PMID 35271311]; YWHAE (BioGRID) [PMID 35271311]; YWHAZ (BioGRID) [PMID 35271311].